protein localization to golgi apparatus
Homo sapiens, Harmonizome dataset GO Biological Process Annotations

A process in which a protein is transported to, or maintained in, a location within the Golgi apparatus. (Gene Ontology, GO_0034067)

Link: http://amigo.geneontology.org/amigo/term/GO:0034067
Set type: biological process
Association: gene-biological process associations from curated gene annotations
Measurement: association by literature curation

Genes (25):
RAB6A, OBSL1, GOLGA1, IFT20, PACS1, RGPD1, RGPD8, ARL1, GOLGA4, GCC1, SYS1, TRIP11, PAQR3, OPTN, GBF1, GCC2, COG7, RAB33B, RGPD4, LACRT, ARFRP1, RGPD3, RGPD2, SORL1, ATG9A
